# NONHSAG032312

Organism: Homo sapiens
Source: miEAA, NPInter mature

microRNAs (11):
- hsa-miR-149-3p
- hsa-miR-15b-5p
- hsa-miR-16-1-3p
- hsa-miR-195-3p
- hsa-miR-204-3p
- hsa-miR-211-3p
- hsa-miR-424-5p
- hsa-miR-490-3p
- hsa-miR-497-3p
- hsa-miR-615-3p
- hsa-miR-876-5p
